Organism: Homo sapiens
Source: Enrichr library DisGeNET
Set type: genes associated with a disease
Resource: https://www.disgenet.org

Genes (70):
AIFM1 ANGPT1 B3GAT1 BANF1 BCR BIN1 CASP3 CCND1 CDK4 CDKN1A CDKN1C CDKN2A CDKN2B CLDN6 CNN1 CNTNAP2 CRYBB2 DES E2F1 EGFR EZH2 FXYD5 GLI1 GPC3 HMGA2
IGF2 KCNMA1 KCNQ1 KRT8 LIN28A MDM2 MIB1 MIR193A MIR200C MIR206 MIRLET7B MKI67 MYC MYF5 P2RX6 PCNA PGBD5 PHF5A PIK3CA PIK3CB PIK3CD PIK3CG PLK1 PLK4 PMAIP1
PROM1 PTK7 RASSF1 RHD SERPINE1 SLC12A9 SLC3A2 SMARCA1 SMARCA2 SMARCA4 SMARCB1 SNAP25 SPP1 STIM1 SYP TAGLN THOP1 TP53 VIM WT2

Gene list: Rhabdoid Tumor
